Structure: mandibular process ectoderm
Species: Mus musculus
Database: Alliance of Genome Resources curated wild-type expression
Identifier: EMAPA:38186
Parent terms: part of mandibular process; part of facial prominence ectoderm
Aspect: anatomical structure

Genes expressed here (12):
- Sorbs1 (sorbin and SH3 domain containing 1): (TS19, RT-PCR) PMID:33013468
- Flnb (filamin, beta): (TS19, RNA in situ) PMID:33013468
- Phactr4 (phosphatase and actin regulator 4): (TS19, RT-PCR) PMID:33013468
- Pkp3 (plakophilin 3): (TS19, RNA in situ) PMID:36971348
- Slain2 (SLAIN motif family, member 2): (TS19, RT-PCR) PMID:33013468
- Myo1b (myosin IB): (TS19, RT-PCR) PMID:33013468
- Gpr137 (G protein-coupled receptor 137): (TS19, RT-PCR) PMID:33013468
- Scarb1 (scavenger receptor class B, member 1): (TS19, RT-PCR) PMID:33013468
- Lef1 (lymphoid enhancer binding factor 1): (TS19, RT-PCR) PMID:33013468
- Numa1 (nuclear mitotic apparatus protein 1): (TS19, RT-PCR) PMID:33013468
- Fgf8 (fibroblast growth factor 8): (TS19, RNA in situ) PMID:42082091
- Tulp3 (TUB like protein 3): (TS19, RNA in situ) PMID:36971348
